Organism: Nakaseomyces glabratus CBS 138
Source: Gene Ontology annotations
Aspect: molecular function
Evidence codes: IEA electronic annotation; IMP mutant phenotype; ISA sequence alignment

Genes annotated directly (7):
- FLR2 (MFS transporter): enables, IEA
- CDR1 (pleiotropic drug resistance family ABC transporter): enables, ISA PMID:10543759
- FLR1 (MFS transporter): enables, ISA PMID:17046176; IEA
- PDH1 (putative 2-methylcitrate dehydratase): enables, ISA PMID:9661006
- CAGL0J00495g: enables, IEA
- QDR2 (cation transporter): enables, IMP PMID:23629708
- CAGL0M01078g: enables, IEA

Further genes annotated to more specific terms (1):
- SNQ2 (pleiotropic drug resistance family ABC transporter)

GO term: xenobiotic transmembrane transporter activity
Enables the directed movement of a xenobiotic from one side of a membrane to the other. A xenobiotic is a compound foreign to the organism exposed to it. It may be synthesized by another organism (like ampicilin) or it can be a synthetic chemical.
Identifier: GO:0042910
Parent terms: is a transmembrane transporter activity
Child terms with annotated genes: ABC-type xenobiotic transporter activity (3)
